Organism: Homo sapiens
Source: Harmonizome dataset HMDB Metabolites of Enzymes
Set type: metabolite
Association: protein-metabolite associations by manual literature curation
Measurement: association by literature curation

Genes (34):
- LIPC (lipase C, hepatic type)
- LIPG (lipase G, endothelial type)
- MOGAT2 (monoacylglycerol O-acyltransferase 2)
- LPL (lipoprotein lipase)
- APOE (apolipoprotein E)
- APOB (apolipoprotein B)
- SLC27A1 (solute carrier family 27 member 1)
- PLB1 (phospholipase B1)
- APOA1 (apolipoprotein A1)
- APOA5 (apolipoprotein A5)
- PNLIPRP1 (pancreatic lipase related protein 1)
- DGAT1 (diacylglycerol O-acyltransferase 1)
- DGAT2 (diacylglycerol O-acyltransferase 2)
- CEL (carboxyl ester lipase)
- CD36 (CD36 molecule (CD36 blood group))
- CPT1B (carnitine palmitoyltransferase 1B)
- P4HB (prolyl 4-hydroxylase subunit beta)
- LIPF (lipase F, gastric type)
- CPT2 (carnitine palmitoyltransferase 2)
- MTTP (microsomal triglyceride transfer protein)
- APOA4 (apolipoprotein A4)
- PNLIP (pancreatic lipase)
- CETP (cholesteryl ester transfer protein)
- MOGAT1 (monoacylglycerol O-acyltransferase 1)
- PNLIPRP2 (pancreatic lipase related protein 2 (gene/pseudogene))
- MGLL (monoglyceride lipase)
- LIPE (lipase E, hormone sensitive type)
- CPT1A (carnitine palmitoyltransferase 1A)
- MOGAT3 (monoacylglycerol O-acyltransferase 3)
- PNPLA3 (patatin like domain 3, 1-acylglycerol-3-phosphate O-acyltransferase)
- CES1 (carboxylesterase 1)
- PNPLA4 (patatin like domain 4, phospholipase and triacylglycerol lipase)
- APOC3 (apolipoprotein C3)
- LIPA (lipase A, lysosomal acid type)

Set: TG(20:1(11Z)/18:3(9Z,12Z,15Z)/20:5(5Z,8Z,11Z,14Z,17Z))
Link: http://www.hmdb.ca/metabolites/HMDB50752
